# Tacrolimus

Organism: Homo sapiens
Source: Harmonizome dataset CTD Gene-Chemical Interactions
Set type: chemical
Association: gene-chemical associations by manual literature curation
Measurement: association by literature curation

Genes (107):
- ABCA1 (ATP binding cassette subfamily A member 1)
- ABCB1 (ATP binding cassette subfamily B member 1)
- ABCB11 (ATP binding cassette subfamily B member 11)
- ACP5 (acid phosphatase 5, tartrate resistant)
- ACVR1B (activin A receptor type 1B)
- ANPEP (alanyl aminopeptidase, membrane)
- BAD (BCL2 associated agonist of cell death)
- BAX (BCL2 associated X, apoptosis regulator)
- BCL2 (BCL2 apoptosis regulator)
- BCL2L1 (BCL2 like 1)
- BMP7 (bone morphogenetic protein 7)
- CALB1 (calbindin 1)
- CASP3 (caspase 3)
- CASP8 (caspase 8)
- CASP9 (caspase 9)
- CAT (catalase)
- CCL2 (C-C motif chemokine ligand 2)
- CD2 (CD2 molecule)
- CD80 (CD80 molecule)
- CD86 (CD86 molecule)
- CDH1 (cadherin 1)
- CSF2 (colony stimulating factor 2)
- CTSL (cathepsin L)
- CYP2C19 (cytochrome P450 family 2 subfamily C member 19)
- CYP3A4 (cytochrome P450 family 3 subfamily A member 4)
- CYP3A5 (cytochrome P450 family 3 subfamily A member 5)
- CYP3A51P (cytochrome P450 family 3 subfamily A member 51, pseudogene)
- CYP3A7 (cytochrome P450 family 3 subfamily A member 7)
- DDIT3 (DNA damage inducible transcript 3)
- DNM1L (dynamin 1L)
- DPP4 (dipeptidyl peptidase 4)
- DRD2 (dopamine receptor D2)
- EDN1 (endothelin 1)
- EDNRA (endothelin receptor type A)
- EIF4EBP1 (eukaryotic translation initiation factor 4E binding protein 1)
- ERN1 (endoplasmic reticulum to nucleus signaling 1)
- FAS (Fas cell surface death receptor)
- FASLG (Fas ligand)
- FKBP1A (FKBP prolyl isomerase 1A)
- FKBP5 (FKBP prolyl isomerase 5)
- GCG (glucagon)
- GLP1R (glucagon like peptide 1 receptor)
- GSK3A (glycogen synthase kinase 3 alpha)
- GSK3B (glycogen synthase kinase 3 beta)
- HMOX1 (heme oxygenase 1)
- HSPA8 (heat shock protein family A (Hsp70) member 8)
- ICAM1 (intercellular adhesion molecule 1)
- IFNG (interferon gamma)
- IGF1 (insulin like growth factor 1)
- IL2 (interleukin 2)
- IL2RA (interleukin 2 receptor subunit alpha)
- IL3 (interleukin 3)
- IL4 (interleukin 4)
- IL5 (interleukin 5)
- IL6 (interleukin 6)
- INS (insulin)
- IRAK1 (interleukin 1 receptor associated kinase 1)
- JAK2 (Janus kinase 2)
- JUN (Jun proto-oncogene, AP-1 transcription factor subunit)
- LTA (lymphotoxin alpha)
- MAP3K7 (mitogen-activated protein kinase kinase kinase 7)
- MAPK8 (mitogen-activated protein kinase 8)
- MPO (myeloperoxidase)
- NFATC3 (nuclear factor of activated T cells 3)
- NFATC4 (nuclear factor of activated T cells 4)
- NFE2L2 (NFE2 like bZIP transcription factor 2)
- NFKB1 (nuclear factor kappa B subunit 1)
- NFKBIA (NFKB inhibitor alpha)
- NFKBIB (NFKB inhibitor beta)
- NGF (nerve growth factor)
- NOS1 (nitric oxide synthase 1)
- NOS2 (nitric oxide synthase 2)
- NOS3 (nitric oxide synthase 3)
- NPR1 (natriuretic peptide receptor 1)
- NR3C1 (nuclear receptor subfamily 3 group C member 1)
- PINK1 (PTEN induced kinase 1)
- PPARG (peroxisome proliferator activated receptor gamma)
- PPP3CA (protein phosphatase 3 catalytic subunit alpha)
- PPP5C (protein phosphatase 5 catalytic subunit)
- PTPN5 (protein tyrosine phosphatase non-receptor type 5)
- REL (REL proto-oncogene, NF-kB subunit)
- RELA (RELA proto-oncogene, NF-kB subunit)
- REN (renin)
- RPS6 (ribosomal protein S6)
- RYR1 (ryanodine receptor 1)
- SERPINE1 (serpin family E member 1)
- SLC12A3 (solute carrier family 12 member 3)
- SMAD7 (SMAD family member 7)
- SMURF1 (SMAD specific E3 ubiquitin protein ligase 1)
- SNAI1 (snail family transcriptional repressor 1)
- SOD2 (superoxide dismutase 2)
- STAT3 (signal transducer and activator of transcription 3)
- TFRC (transferrin receptor)
- TGFB1 (transforming growth factor beta 1)
- TGFBR1 (transforming growth factor beta receptor 1)
- TGFBR2 (transforming growth factor beta receptor 2)
- TNF (tumor necrosis factor)
- TNFSF11 (TNF superfamily member 11)
- TNNT2 (troponin T2, cardiac type)
- TP53 (tumor protein p53)
- TRPV1 (transient receptor potential cation channel subfamily V member 1)
- TRPV5 (transient receptor potential cation channel subfamily V member 5)
- VEGFA (vascular endothelial growth factor A)
- VIM (vimentin)
- WNK3 (WNK lysine deficient protein kinase 3)
- WNK4 (WNK lysine deficient protein kinase 4)
- XBP1 (X-box binding protein 1)

Link: http://ctdbase.org/detail.go?type=chem&acc=D016559
